Organism: Macaca mulatta
Source: Gene Ontology annotations
Aspect: biological process
Evidence codes: IBA biological aspect of ancestor; IEA electronic annotation

Genes annotated directly (1):
- LRPAP1 (LDL receptor related protein associated protein 1): involved in, IBA; IEA

Genes annotated directly: involved in, IEA (7):
ANKRD13A, ANKRD13B, ANKRD13D, ANXA2, PCSK9, SDCBP, WDR54

Further genes annotated to more specific terms (2):
NECAB2, UBQLN2

GO term: negative regulation of receptor internalization
Any process that stops, prevents, or reduces the frequency, rate or extent of receptor internalization.
Identifier: GO:0002091
Synonyms: down regulation of receptor internalization; down-regulation of receptor internalization; downregulation of receptor internalization
Parent terms: is a regulation of receptor internalization; is a negative regulation of receptor-mediated endocytosis
Regulates: negatively regulates receptor internalization
Child terms with annotated genes: negative regulation of G protein-coupled receptor internalization (2)
